Organism: Homo sapiens
Source: TransmiR v3, ChIP-seq

Level 1: binding at a predicted promoter (538):
hsa-mir-12133 hsa-mir-563 hsa-mir-4759 hsa-mir-5195 hsa-mir-183 hsa-mir-10a hsa-mir-12114 hsa-mir-6529 hsa-mir-3689b hsa-mir-642a hsa-mir-4476 hsa-mir-1285-2 hsa-mir-4713 hsa-mir-1538 hsa-mir-219a-1 hsa-mir-550b-1 hsa-mir-6080 hsa-mir-515-1 hsa-mir-5703 hsa-mir-9903 hsa-mir-7853 hsa-mir-5196 hsa-mir-6757 hsa-mir-1324 hsa-mir-8068
hsa-mir-12127 hsa-mir-4265 hsa-mir-190a hsa-mir-4468 hsa-mir-4442 hsa-mir-6860 hsa-mir-548av hsa-mir-5093 hsa-mir-4513 hsa-mir-6129 hsa-mir-1976 hsa-mir-8065 hsa-mir-1265 hsa-mir-570 hsa-mir-6795 hsa-mir-7846 hsa-mir-4780 hsa-mir-512-2 hsa-mir-5589 hsa-mir-11400 hsa-mir-10523 hsa-mir-4493 hsa-mir-2052 hsa-mir-1301 hsa-mir-371a
hsa-mir-6090 hsa-mir-4636 hsa-mir-4520-1 hsa-mir-8071-1 hsa-mir-512-1 hsa-mir-5707 hsa-mir-12123 hsa-mir-7973-1 hsa-mir-618 hsa-mir-615 hsa-mir-4520-2 hsa-mir-3660 hsa-mir-7156 hsa-mir-31 hsa-mir-9500 hsa-mir-4711 hsa-mir-6511a-2 hsa-mir-3131 hsa-mir-4325 hsa-mir-6072 hsa-mir-4294 hsa-mir-7978 hsa-mir-1250 hsa-mir-1271 hsa-mir-3945
hsa-mir-4659b hsa-mir-129-2 hsa-mir-760 hsa-mir-5684 hsa-mir-9899 hsa-mir-1207 hsa-mir-3145 hsa-mir-4716 hsa-mir-4324 hsa-mir-8079 hsa-mir-5680 hsa-mir-2115 hsa-mir-1206 hsa-mir-4516 hsa-mir-133a-2 hsa-mir-12125 hsa-mir-5002 hsa-mir-4686 hsa-mir-3197 hsa-mir-4455 hsa-mir-6068 hsa-mir-4540 hsa-mir-2681 hsa-mir-5188 hsa-mir-1302-10
hsa-mir-1302-8 hsa-mir-6715a hsa-mir-7162 hsa-mir-6745 hsa-mir-4464 hsa-mir-3124 hsa-mir-520f hsa-mir-526b hsa-mir-3682 hsa-mir-7151 hsa-mir-195 hsa-mir-7849 hsa-mir-7152 hsa-mir-4705 hsa-mir-296 hsa-mir-1-1 hsa-mir-548o hsa-mir-146b hsa-mir-137 hsa-mir-3972 hsa-mir-3928 hsa-mir-3689d-1 hsa-mir-2114 hsa-mir-6724-2 hsa-mir-124-3
hsa-mir-4507 hsa-mir-10395 hsa-mir-3689d-2 hsa-mir-3188 hsa-mir-1184-2 hsa-mir-3148 hsa-mir-12118 hsa-mir-141 hsa-mir-4752 hsa-mir-11181 hsa-mir-4521 hsa-mir-3202-2 hsa-mir-451b hsa-mir-335 hsa-mir-6796 hsa-mir-5092 hsa-mir-1843 hsa-mir-3929 hsa-mir-4260 hsa-mir-2682 hsa-mir-3661 hsa-mir-596 hsa-mir-3649 hsa-mir-5004 hsa-mir-4488
hsa-mir-4284 hsa-mir-4282 hsa-mir-10398 hsa-mir-320d-2 hsa-mir-6811 hsa-mir-204 hsa-mir-6815 hsa-mir-6792 hsa-mir-5692c-2 hsa-mir-4427 hsa-mir-1179 hsa-mir-4487 hsa-mir-9902-2 hsa-mir-1286 hsa-mir-4303 hsa-mir-184 hsa-mir-1302-2 hsa-mir-5571 hsa-mir-3675 hsa-mir-3689a hsa-mir-6794 hsa-mir-3074 hsa-mir-3141 hsa-mir-3934 hsa-mir-3059
hsa-mir-4268 hsa-mir-1827 hsa-mir-5590 hsa-mir-7702 hsa-mir-5186 hsa-mir-498 hsa-mir-651 hsa-mir-1270 hsa-mir-3926-2 hsa-mir-6880 hsa-mir-185 hsa-mir-12132 hsa-mir-5572 hsa-mir-4538 hsa-mir-548h-5 hsa-mir-4530 hsa-mir-8078 hsa-mir-10400 hsa-mir-1199 hsa-mir-3918 hsa-mir-10396a hsa-mir-3143 hsa-mir-3670-1 hsa-mir-6887 hsa-mir-548b
hsa-mir-6131 hsa-mir-1302-3 hsa-mir-12131 hsa-mir-3199-1 hsa-mir-3180-5 hsa-mir-6859-2 hsa-mir-592 hsa-mir-181c hsa-mir-196a-1 hsa-mir-4437 hsa-mir-5690 hsa-mir-520a hsa-mir-3621 hsa-mir-639 hsa-mir-219a-2 hsa-mir-3689e hsa-mir-759 hsa-mir-4798 hsa-mir-1245b hsa-mir-1260a hsa-mir-4678 hsa-mir-718 hsa-mir-549a hsa-mir-3914-1 hsa-mir-4536-2
hsa-mir-12136 hsa-mir-8064 hsa-mir-6510 hsa-mir-378h hsa-mir-1258 hsa-mir-1252 hsa-mir-6077 hsa-mir-642b hsa-mir-5705 hsa-mir-551a hsa-mir-617 hsa-mir-4495 hsa-mir-875 hsa-mir-4252 hsa-mir-330 hsa-mir-7-3 hsa-mir-548h-2 hsa-mir-3195 hsa-mir-885 hsa-mir-139 hsa-mir-3927 hsa-mir-1260b hsa-mir-4524b hsa-mir-10392 hsa-mir-3529
hsa-mir-4783 hsa-mir-4683 hsa-mir-4746 hsa-mir-6715b hsa-mir-4477b hsa-mir-151b hsa-mir-152 hsa-mir-520e hsa-mir-4739 hsa-mir-4328 hsa-mir-3622a hsa-mir-12115 hsa-mir-548z hsa-mir-6724-3 hsa-mir-4316 hsa-mir-12116 hsa-mir-6867 hsa-mir-550b-2 hsa-mir-10394 hsa-mir-6770-2 hsa-mir-4298 hsa-mir-371b hsa-mir-197 hsa-mir-12119 hsa-mir-5683
hsa-mir-4290 hsa-mir-3648-1 hsa-mir-7160 hsa-mir-3180-2 hsa-mir-6859-4 hsa-mir-378i hsa-mir-572 hsa-mir-650 hsa-mir-12135 hsa-mir-5696 hsa-mir-4484 hsa-mir-10396b hsa-mir-6842 hsa-mir-5739 hsa-mir-3689f hsa-mir-548ap hsa-mir-519e hsa-mir-3689c hsa-mir-181d hsa-mir-1283-1 hsa-mir-1972-1 hsa-mir-4789 hsa-mir-548f-2 hsa-mir-492 hsa-mir-6769b
hsa-mir-3151 hsa-mir-9851 hsa-mir-3911 hsa-mir-3925 hsa-mir-1208 hsa-mir-4508 hsa-mir-122b hsa-mir-8053 hsa-mir-4463 hsa-mir-1297 hsa-mir-208b hsa-mir-182 hsa-mir-7704 hsa-mir-6716 hsa-mir-1323 hsa-mir-132 hsa-mir-7973-2 hsa-mir-1225 hsa-mir-4465 hsa-mir-670 hsa-mir-4767 hsa-mir-200c hsa-mir-4696 hsa-mir-1247 hsa-mir-3714
hsa-mir-7112 hsa-mir-7159 hsa-mir-125b-1 hsa-mir-9-1 hsa-mir-8076 hsa-mir-4274 hsa-mir-373 hsa-mir-4425 hsa-mir-9902-1 hsa-mir-608 hsa-mir-190b hsa-mir-4539 hsa-mir-1244-3 hsa-mir-4737 hsa-mir-12122 hsa-mir-10393 hsa-mir-519c hsa-mir-944 hsa-mir-6078 hsa-mir-587 hsa-mir-3168 hsa-mir-10401 hsa-mir-4296 hsa-mir-12129 hsa-mir-12130
hsa-mir-4322 hsa-mir-874 hsa-mir-645 hsa-mir-4537 hsa-mir-2392 hsa-mir-3179-2 hsa-mir-548ag-2 hsa-mir-6858 hsa-mir-1289-2 hsa-mir-3616 hsa-mir-3606 hsa-mir-497 hsa-mir-3664 hsa-mir-12120 hsa-mir-4273 hsa-mir-548h-4 hsa-mir-4429 hsa-mir-466 hsa-mir-4638 hsa-mir-1302-7 hsa-mir-4757 hsa-mir-4301 hsa-mir-4660 hsa-mir-1255b-1 hsa-mir-548d-2
hsa-mir-6083 hsa-mir-4439 hsa-mir-5191 hsa-mir-6782 hsa-mir-4527 hsa-mir-4536-1 hsa-mir-3180-1 hsa-mir-3622b hsa-mir-4712 hsa-mir-649 hsa-mir-5689 hsa-mir-128-2 hsa-mir-606 hsa-mir-455 hsa-mir-10526 hsa-mir-5087 hsa-mir-9986 hsa-mir-4418 hsa-mir-662 hsa-mir-12124 hsa-mir-1233-2 hsa-mir-4492 hsa-mir-5698 hsa-mir-4531 hsa-mir-7114
hsa-mir-4497 hsa-mir-8062 hsa-mir-6863 hsa-mir-4734 hsa-mir-1205 hsa-mir-4279 hsa-mir-3648-2 hsa-mir-3182 hsa-mir-6756 hsa-mir-5197 hsa-mir-9898 hsa-mir-8089 hsa-mir-3913-1 hsa-mir-3179-3 hsa-mir-3166 hsa-mir-3180-4 hsa-mir-4269 hsa-mir-4529 hsa-mir-422a hsa-mir-5700 hsa-mir-577 hsa-mir-12126 hsa-mir-6773 hsa-mir-4472-2 hsa-mir-4645
hsa-mir-3913-2 hsa-mir-6724-1 hsa-mir-4280 hsa-mir-196b hsa-mir-1302-9 hsa-mir-4255 hsa-mir-10397 hsa-mir-876 hsa-mir-1234 hsa-mir-1263 hsa-mir-4289 hsa-mir-4794 hsa-mir-4460 hsa-mir-3678 hsa-mir-3670-4 hsa-mir-3155b hsa-mir-7-2 hsa-mir-96 hsa-mir-921 hsa-mir-4514 hsa-mir-3150b hsa-mir-548h-1 hsa-mir-372 hsa-mir-10522 hsa-mir-3646
hsa-mir-7852 hsa-mir-1245a hsa-mir-4708 hsa-mir-3085 hsa-mir-11401 hsa-mir-4754 hsa-mir-12117 hsa-mir-4735 hsa-mir-298 hsa-mir-8084 hsa-mir-4281 hsa-mir-3975 hsa-mir-1913 hsa-mir-661 hsa-mir-3186 hsa-mir-5694 hsa-mir-7845 hsa-mir-4679-2 hsa-mir-6754 hsa-mir-4477a hsa-mir-568 hsa-mir-4287 hsa-mir-4276 hsa-mir-3180-3 hsa-mir-4674
hsa-mir-3126 hsa-mir-3668 hsa-mir-212 hsa-mir-3665 hsa-mir-6499 hsa-mir-7844 hsa-mir-4266 hsa-mir-4790 hsa-mir-3190 hsa-mir-548aj-1 hsa-mir-4802 hsa-mir-3674 hsa-mir-551b hsa-mir-4768 hsa-mir-6724-4 hsa-mir-5708 hsa-mir-646 hsa-mir-4466 hsa-mir-599 hsa-mir-3159 hsa-mir-4650-1 hsa-mir-4490 hsa-mir-4270 hsa-mir-4471 hsa-mir-10525
hsa-mir-8058 hsa-mir-153-1 hsa-mir-3976 hsa-mir-3171 hsa-mir-3907 hsa-mir-5011 hsa-mir-6089-1 hsa-mir-4772 hsa-mir-1972-2 hsa-mir-1470 hsa-mir-203b hsa-mir-4740 hsa-mir-3908 hsa-mir-1269b hsa-mir-6127 hsa-mir-5693 hsa-mir-548f-3 hsa-mir-6765 hsa-mir-12121 hsa-mir-8087 hsa-mir-6071 hsa-mir-320b-1 hsa-mir-3117 hsa-mir-4736 hsa-mir-1257
hsa-mir-4447 hsa-mir-12128 hsa-mir-873 hsa-mir-4256 hsa-mir-4486 hsa-mir-6073 hsa-mir-515-2 hsa-mir-4259 hsa-mir-4505 hsa-mir-9-3 hsa-mir-4710 hsa-mir-3681 hsa-mir-10399

Level 2: binding at a promoter supported by high-throughput data (976):
hsa-mir-607 hsa-mir-151a hsa-mir-4512 hsa-mir-5194 hsa-mir-6813 hsa-mir-4519 hsa-mir-4797 hsa-mir-203a hsa-mir-342 hsa-mir-3155a hsa-mir-6804 hsa-mir-942 hsa-mir-3136 hsa-mir-3154 hsa-mir-6719 hsa-mir-4756 hsa-mir-6759 hsa-mir-378e hsa-mir-2355 hsa-mir-3120 hsa-mir-4480 hsa-mir-4661 hsa-mir-6513 hsa-mir-541 hsa-mir-6817
hsa-mir-6892 hsa-mir-323a hsa-mir-1537 hsa-mir-548an hsa-mir-4292 hsa-mir-4438 hsa-mir-663a hsa-mir-6830 hsa-mir-1306 hsa-mir-561 hsa-let-7f-2 hsa-mir-555 hsa-mir-128-1 hsa-mir-941-4 hsa-mir-6761 hsa-let-7a-2 hsa-mir-4796 hsa-mir-148a hsa-mir-3943 hsa-mir-4741 hsa-mir-17 hsa-mir-4257 hsa-mir-23a hsa-mir-3178 hsa-mir-4700
hsa-mir-3915 hsa-mir-4263 hsa-mir-1248 hsa-mir-4449 hsa-mir-4326 hsa-mir-1237 hsa-mir-548n hsa-mir-500b hsa-mir-1273d hsa-mir-6786 hsa-mir-1180 hsa-mir-933 hsa-mir-4435-2 hsa-mir-320a hsa-mir-5193 hsa-mir-548v hsa-mir-4649 hsa-mir-3115 hsa-mir-6797 hsa-mir-769 hsa-mir-16-1 hsa-mir-6844 hsa-let-7i hsa-mir-4722 hsa-mir-6509
hsa-mir-3176 hsa-mir-370 hsa-mir-4673 hsa-mir-198 hsa-mir-3940 hsa-mir-100 hsa-mir-6741 hsa-mir-4723 hsa-mir-3921 hsa-mir-6859-1 hsa-mir-4647 hsa-mir-4306 hsa-mir-135b hsa-mir-6894 hsa-mir-6854 hsa-mir-6734 hsa-mir-6778 hsa-mir-6847 hsa-mir-3691 hsa-mir-6516 hsa-mir-3650 hsa-mir-544a hsa-mir-657 hsa-mir-181a-1 hsa-mir-4506
hsa-mir-4766 hsa-mir-487a hsa-mir-4668 hsa-mir-2277 hsa-mir-1181 hsa-mir-494 hsa-mir-1183 hsa-mir-7110 hsa-mir-3194 hsa-mir-8073 hsa-mir-6877 hsa-mir-4721 hsa-mir-103a-1 hsa-mir-4706 hsa-mir-1910 hsa-mir-6807 hsa-mir-3605 hsa-mir-4685 hsa-mir-7113 hsa-mir-3177 hsa-mir-1292 hsa-mir-451a hsa-mir-4459 hsa-mir-6878 hsa-mir-8055
hsa-mir-579 hsa-mir-486-1 hsa-mir-26a-1 hsa-mir-30c-2 hsa-mir-6748 hsa-mir-6729 hsa-mir-6826 hsa-mir-6512 hsa-mir-562 hsa-mir-6763 hsa-let-7b hsa-mir-4663 hsa-mir-3658 hsa-mir-24-2 hsa-mir-4420 hsa-mir-578 hsa-mir-6501 hsa-mir-6504 hsa-mir-6812 hsa-mir-6738 hsa-mir-369 hsa-mir-4764 hsa-mir-6840 hsa-mir-3610 hsa-mir-3939
hsa-mir-30d hsa-mir-4748 hsa-mir-222 hsa-mir-765 hsa-mir-33b hsa-mir-1255a hsa-mir-3179-1 hsa-mir-711 hsa-mir-6753 hsa-mir-940 hsa-mir-200a hsa-mir-4765 hsa-mir-4453 hsa-mir-6850 hsa-mir-1304 hsa-mir-6736 hsa-mir-4658 hsa-mir-4729 hsa-mir-4677 hsa-mir-1278 hsa-mir-8082 hsa-mir-6825 hsa-mir-6846 hsa-mir-2909 hsa-let-7g
hsa-mir-378d-2 hsa-mir-937 hsa-mir-365a hsa-mir-7855 hsa-mir-613 hsa-mir-620 hsa-mir-7703 hsa-mir-3916 hsa-mir-6810 hsa-mir-574 hsa-mir-138-1 hsa-mir-429 hsa-mir-4448 hsa-mir-761 hsa-mir-4684 hsa-mir-92a-2 hsa-mir-1268b hsa-mir-542 hsa-mir-6839 hsa-mir-8077 hsa-mir-6750 hsa-mir-3688-2 hsa-mir-3164 hsa-mir-7974 hsa-mir-29c
hsa-mir-32 hsa-mir-495 hsa-mir-5787 hsa-mir-218-1 hsa-mir-1249 hsa-mir-365b hsa-mir-6133 hsa-mir-134 hsa-mir-588 hsa-mir-29b-1 hsa-mir-1244-1 hsa-mir-8072 hsa-mir-6890 hsa-mir-4633 hsa-mir-127 hsa-mir-659 hsa-mir-3163 hsa-mir-4745 hsa-mir-98 hsa-mir-1273f hsa-mir-6731 hsa-mir-6779 hsa-mir-3189 hsa-mir-938 hsa-mir-6740
hsa-mir-5585 hsa-mir-6721 hsa-mir-660 hsa-mir-6793 hsa-mir-3137 hsa-mir-1908 hsa-mir-6727 hsa-mir-641 hsa-mir-652 hsa-mir-3173 hsa-mir-7641-2 hsa-mir-106b hsa-mir-361 hsa-mir-6784 hsa-mir-3652 hsa-mir-636 hsa-mir-4644 hsa-mir-1302-5 hsa-mir-1915 hsa-mir-6821 hsa-mir-6819 hsa-mir-363 hsa-mir-4451 hsa-mir-19b-1 hsa-mir-4747
hsa-mir-3135a hsa-mir-3174 hsa-mir-548l hsa-mir-6859-3 hsa-mir-564 hsa-mir-4489 hsa-mir-300 hsa-mir-92b hsa-mir-4758 hsa-mir-569 hsa-mir-6879 hsa-mir-586 hsa-mir-135a-2 hsa-mir-3936 hsa-mir-3152 hsa-mir-3192 hsa-mir-1251 hsa-mir-26a-2 hsa-mir-6079 hsa-mir-6829 hsa-mir-598 hsa-mir-1229 hsa-mir-6742 hsa-mir-3179-4 hsa-mir-4525
hsa-mir-378j hsa-mir-3679 hsa-mir-181b-2 hsa-mir-4424 hsa-mir-3130-2 hsa-mir-4315-1 hsa-mir-4707 hsa-mir-8075 hsa-mir-1284 hsa-mir-4681 hsa-mir-658 hsa-mir-6735 hsa-mir-99a hsa-mir-3653 hsa-mir-1256 hsa-mir-301b hsa-mir-4310 hsa-mir-4795 hsa-mir-3659 hsa-mir-3609 hsa-mir-4698 hsa-mir-136 hsa-mir-19b-2 hsa-mir-7850 hsa-mir-3196
hsa-mir-4435-1 hsa-mir-655 hsa-mir-597 hsa-mir-6776 hsa-mir-15b hsa-mir-4312 hsa-mir-5001 hsa-mir-595 hsa-mir-4724 hsa-mir-3917 hsa-mir-4773-1 hsa-mir-3677 hsa-mir-3656 hsa-mir-6766 hsa-mir-6775 hsa-mir-3666 hsa-mir-637 hsa-mir-4423 hsa-mir-4285 hsa-mir-3926-1 hsa-mir-4640 hsa-mir-654 hsa-mir-5588 hsa-mir-4787 hsa-mir-194-2
hsa-mir-5587 hsa-mir-1296 hsa-mir-181b-1 hsa-mir-6835 hsa-mir-532 hsa-mir-4498 hsa-mir-6780a hsa-mir-671 hsa-mir-423 hsa-mir-548ar hsa-mir-3910-2 hsa-let-7f-1 hsa-mir-107 hsa-mir-6800 hsa-mir-4474 hsa-mir-5699 hsa-mir-3680-2 hsa-mir-376a-1 hsa-mir-3919 hsa-mir-215 hsa-mir-1253 hsa-mir-93 hsa-mir-22 hsa-mir-3960 hsa-mir-150
hsa-mir-3183 hsa-mir-5187 hsa-mir-3134 hsa-mir-548k hsa-mir-28 hsa-mir-4714 hsa-mir-3922 hsa-mir-3161 hsa-mir-4732 hsa-mir-7705 hsa-mir-145 hsa-mir-4680 hsa-mir-548al hsa-mir-21 hsa-mir-5000 hsa-mir-7847 hsa-mir-4526 hsa-mir-548aa-2 hsa-mir-4676 hsa-mir-6885 hsa-mir-5009 hsa-mir-3146 hsa-mir-4434 hsa-mir-4763 hsa-mir-943
hsa-mir-450b hsa-mir-1914 hsa-mir-7851 hsa-mir-1204 hsa-mir-626 hsa-mir-4730 hsa-mir-4523 hsa-mir-3138 hsa-mir-583 hsa-mir-101-2 hsa-mir-340 hsa-mir-6767 hsa-mir-499a hsa-mir-590 hsa-mir-3651 hsa-mir-4522 hsa-mir-4496 hsa-mir-92a-1 hsa-mir-4485 hsa-mir-548at hsa-mir-6508 hsa-mir-4317 hsa-mir-3912 hsa-mir-6843 hsa-mir-2110
hsa-mir-8086 hsa-mir-484 hsa-mir-4499 hsa-mir-302a hsa-mir-6805 hsa-mir-1178 hsa-mir-4667 hsa-mir-450a-2 hsa-mir-191 hsa-mir-1226 hsa-mir-6883 hsa-mir-612 hsa-mir-378g hsa-mir-603 hsa-mir-4637 hsa-mir-887 hsa-mir-6889 hsa-mir-3193 hsa-mir-326 hsa-mir-5047 hsa-mir-6808 hsa-mir-6836 hsa-mir-6084 hsa-mir-7976 hsa-mir-5581
hsa-mir-3690-1 hsa-mir-379 hsa-mir-6884 hsa-mir-4258 hsa-mir-601 hsa-mir-6744 hsa-mir-7111 hsa-mir-375 hsa-mir-29a hsa-mir-6853 hsa-mir-1825 hsa-mir-6789 hsa-mir-454 hsa-mir-329-2 hsa-mir-6891 hsa-mir-1193 hsa-mir-3157 hsa-mir-7848 hsa-mir-4648 hsa-mir-3667 hsa-mir-8485 hsa-mir-1238 hsa-mir-648 hsa-mir-502 hsa-mir-6803
hsa-mir-3654 hsa-mir-4467 hsa-mir-6837 hsa-mir-4726 hsa-mir-23b hsa-mir-4422 hsa-mir-1539 hsa-mir-6888 hsa-mir-4444-1 hsa-mir-640 hsa-mir-211 hsa-mir-4786 hsa-mir-186 hsa-mir-4470 hsa-mir-6730 hsa-mir-576 hsa-mir-146a hsa-mir-409 hsa-mir-3941 hsa-mir-7109 hsa-mir-6855 hsa-mir-3657 hsa-mir-2276 hsa-mir-3978 hsa-mir-558
hsa-mir-5695 hsa-mir-143 hsa-mir-766 hsa-mir-381 hsa-mir-6852 hsa-mir-6165 hsa-mir-3142 hsa-mir-2117 hsa-mir-4646 hsa-mir-338 hsa-mir-4461 hsa-mir-6895 hsa-mir-4500 hsa-mir-30a hsa-mir-6868 hsa-mir-6791 hsa-mir-144 hsa-mir-635 hsa-mir-6762 hsa-mir-424 hsa-mir-3938 hsa-mir-1302-4 hsa-mir-5688 hsa-mir-638 hsa-mir-6780b
hsa-mir-4293 hsa-mir-5706 hsa-mir-3199-2 hsa-mir-6798 hsa-mir-600 hsa-mir-4771-2 hsa-mir-941-5 hsa-mir-6849 hsa-mir-548am hsa-mir-3909 hsa-mir-5089 hsa-mir-1184-1 hsa-mir-3935 hsa-mir-126 hsa-mir-7-1 hsa-mir-188 hsa-mir-3619 hsa-mir-154 hsa-mir-4517 hsa-mir-6726 hsa-mir-4651 hsa-mir-99b hsa-mir-2278 hsa-mir-4315-2 hsa-mir-410
hsa-mir-3942 hsa-mir-548j hsa-mir-8063 hsa-mir-450a-1 hsa-mir-6802 hsa-mir-33a hsa-mir-1197 hsa-mir-29b-2 hsa-mir-324 hsa-mir-194-1 hsa-mir-1290 hsa-mir-4323 hsa-mir-589 hsa-mir-8085 hsa-mir-3170 hsa-mir-548bb hsa-mir-6788 hsa-mir-20b hsa-mir-1273c hsa-mir-6506 hsa-mir-3973 hsa-mir-1254-1 hsa-mir-433 hsa-mir-6799 hsa-mir-487b
hsa-mir-3684 hsa-mir-214 hsa-mir-149 hsa-mir-3620 hsa-mir-554 hsa-mir-25 hsa-mir-6814 hsa-mir-550a-2 hsa-mir-337 hsa-mir-548d-1 hsa-mir-6500 hsa-mir-6870 hsa-mir-770 hsa-mir-941-2 hsa-mir-4688 hsa-mir-6862-1 hsa-mir-7161 hsa-mir-3158-1 hsa-mir-24-1 hsa-mir-6505 hsa-mir-4691 hsa-mir-4642 hsa-mir-4753 hsa-mir-6862-2 hsa-mir-6874
hsa-mir-1227 hsa-mir-125a hsa-mir-1282 hsa-mir-4320 hsa-mir-1469 hsa-mir-6861 hsa-mir-6872 hsa-mir-6717 hsa-mir-548s hsa-mir-5687 hsa-mir-3139 hsa-mir-548aw hsa-mir-611 hsa-mir-4738 hsa-mir-5192 hsa-mir-125b-2 hsa-mir-4469 hsa-mir-4731 hsa-mir-4777 hsa-mir-627 hsa-mir-6511b-1 hsa-let-7a-1 hsa-mir-1276 hsa-mir-744 hsa-mir-571
hsa-mir-5584 hsa-mir-539 hsa-mir-4727 hsa-mir-548a-3 hsa-mir-544b hsa-mir-656 hsa-mir-6770-1 hsa-mir-4441 hsa-mir-7854 hsa-mir-20a hsa-mir-559 hsa-mir-3133 hsa-mir-130a hsa-mir-16-2 hsa-mir-10b hsa-mir-6732 hsa-mir-4725 hsa-mir-199a-1 hsa-mir-223 hsa-mir-503 hsa-mir-4653 hsa-mir-5702 hsa-mir-548au hsa-mir-124-2 hsa-mir-593
hsa-mir-553 hsa-mir-6733 hsa-mir-500a hsa-mir-6871 hsa-mir-889 hsa-mir-493 hsa-mir-3202-1 hsa-mir-4632 hsa-mir-3671 hsa-mir-301a hsa-mir-425 hsa-mir-6749 hsa-mir-4329 hsa-mir-8057 hsa-mir-628 hsa-mir-1273h hsa-mir-4482 hsa-mir-621 hsa-mir-329-1 hsa-mir-411 hsa-mir-4799 hsa-mir-4445 hsa-mir-4670 hsa-mir-4781 hsa-mir-1285-1
hsa-mir-155 hsa-mir-584 hsa-mir-6848 hsa-mir-591 hsa-mir-4421 hsa-mir-3122 hsa-mir-6722 hsa-mir-199a-2 hsa-mir-431 hsa-mir-4440 hsa-mir-129-1 hsa-mir-1200 hsa-mir-432 hsa-mir-664b hsa-mir-941-1 hsa-mir-1909 hsa-mir-4769 hsa-mir-1294 hsa-mir-3064 hsa-mir-380 hsa-mir-4779 hsa-mir-4687 hsa-mir-6823 hsa-mir-192 hsa-mir-6764
hsa-mir-323b hsa-mir-1224 hsa-mir-377 hsa-mir-501 hsa-mir-3129 hsa-mir-1307 hsa-mir-625 hsa-mir-4750 hsa-mir-922 hsa-mir-218-2 hsa-mir-4665 hsa-mir-1287 hsa-mir-548e hsa-mir-101-1 hsa-mir-3140 hsa-mir-1272 hsa-mir-27a hsa-mir-581 hsa-mir-6818 hsa-mir-543 hsa-mir-1277 hsa-mir-6857 hsa-mir-6866 hsa-mir-3662 hsa-mir-4479
hsa-mir-6515 hsa-mir-4742 hsa-mir-3160-1 hsa-mir-548o-2 hsa-mir-376b hsa-mir-6124 hsa-mir-5095 hsa-mir-6822 hsa-mir-1185-2 hsa-mir-6864 hsa-let-7e hsa-mir-6790 hsa-mir-3618 hsa-mir-6770-3 hsa-mir-665 hsa-mir-3153 hsa-mir-6502 hsa-mir-664a hsa-mir-106a hsa-mir-3165 hsa-mir-4672 hsa-mir-7106 hsa-mir-3175 hsa-mir-5582 hsa-mir-7150
hsa-mir-643 hsa-mir-6728 hsa-mir-30e hsa-mir-199b hsa-mir-4635 hsa-let-7a-3 hsa-mir-4669 hsa-mir-614 hsa-mir-4515 hsa-mir-302b hsa-mir-6831 hsa-mir-339 hsa-mir-1185-1 hsa-mir-630 hsa-mir-30b hsa-mir-140 hsa-mir-320e hsa-mir-548c hsa-mir-4654 hsa-mir-877 hsa-mir-629 hsa-mir-320b-2 hsa-mir-6737 hsa-mir-4775 hsa-mir-376c
hsa-mir-3121 hsa-mir-548ac hsa-mir-7108 hsa-mir-4666a hsa-mir-4652 hsa-mir-7107 hsa-mir-496 hsa-mir-6739 hsa-mir-4641 hsa-mir-6834 hsa-mir-6132 hsa-mir-3132 hsa-mir-1305 hsa-mir-4452 hsa-mir-4639 hsa-mir-34a hsa-mir-3607 hsa-mir-6125 hsa-mir-3181 hsa-mir-6785 hsa-mir-95 hsa-mir-582 hsa-mir-548t hsa-mir-550a-3 hsa-mir-367
hsa-mir-4659a hsa-mir-1262 hsa-mir-4793 hsa-mir-548aq hsa-mir-4511 hsa-mir-1322 hsa-mir-4728 hsa-mir-505 hsa-mir-302d hsa-mir-412 hsa-mir-130b hsa-mir-6806 hsa-mir-6838 hsa-mir-939 hsa-mir-6876 hsa-mir-376a-2 hsa-mir-644a hsa-mir-5006 hsa-mir-382 hsa-mir-4782 hsa-mir-1288 hsa-mir-4307 hsa-mir-556 hsa-mir-4534 hsa-mir-4761
hsa-mir-7856 hsa-mir-193b hsa-mir-668 hsa-mir-3614 hsa-mir-4503 hsa-mir-103a-2 hsa-mir-6893 hsa-mir-193a hsa-mir-6851 hsa-mir-675 hsa-mir-4473 hsa-mir-1243 hsa-mir-1231 hsa-mir-6758 hsa-mir-3128 hsa-mir-4755 hsa-mir-5692b hsa-mir-3655 hsa-mir-6787 hsa-mir-4743 hsa-mir-6827 hsa-mir-2116 hsa-mir-3127 hsa-mir-1343 hsa-mir-7843
hsa-mir-4762 hsa-mir-302c hsa-mir-4695 hsa-mir-221 hsa-mir-4436b-1 hsa-mir-4751 hsa-mir-5697 hsa-mir-6783 hsa-mir-6809 hsa-mir-3119-2 hsa-mir-6514 hsa-mir-6751 hsa-mir-1236 hsa-mir-580 hsa-mir-299 hsa-mir-6881 hsa-mir-3116-1 hsa-mir-647 hsa-mir-27b hsa-mir-18a hsa-mir-4804 hsa-mir-3150a hsa-mir-5090 hsa-mir-3613 hsa-mir-6833
hsa-let-7c hsa-mir-3200 hsa-mir-4432 hsa-mir-6747 hsa-mir-4720 hsa-mir-6752 hsa-mir-200b hsa-mir-585 hsa-mir-4458 hsa-mir-6070 hsa-mir-619 hsa-mir-1228 hsa-mir-7706 hsa-mir-6882 hsa-mir-4304 hsa-mir-1273g hsa-mir-6511a-1 hsa-mir-3162 hsa-mir-6801 hsa-mir-4657 hsa-mir-632 hsa-mir-4744 hsa-mir-8066 hsa-mir-6873 hsa-mir-1302-11
hsa-mir-4733 hsa-mir-6824 hsa-mir-148b hsa-mir-1303 hsa-mir-153-2 hsa-mir-3944 hsa-mir-4690 hsa-mir-6777 hsa-mir-6832 hsa-let-7d hsa-mir-30c-1 hsa-mir-6081 hsa-mir-4664 hsa-mir-6820 hsa-mir-4300 hsa-mir-6865 hsa-mir-6774 hsa-mir-345 hsa-mir-9-2 hsa-mir-1291 hsa-mir-6769a hsa-mir-6743 hsa-mir-4524a hsa-mir-19a hsa-mir-4800
hsa-mir-3680-1 hsa-mir-3184 hsa-mir-15a hsa-mir-4784 hsa-mir-5190 hsa-mir-1266 hsa-mir-3611 hsa-mir-4701 hsa-mir-4428 hsa-mir-6771 hsa-mir-6869 hsa-mir-4803 hsa-mir-2861 hsa-mir-4749 hsa-mir-181a-2 hsa-mir-6755 hsa-mir-1255b-2 hsa-mir-210 hsa-mir-4295 hsa-mir-6875 hsa-mir-6845 hsa-mir-4760 hsa-mir-624 hsa-mir-4785 hsa-mir-491
hsa-mir-26b hsa-mir-4457 hsa-mir-5088 hsa-mir-2467 hsa-mir-4504 hsa-mir-511 hsa-mir-6816 hsa-mir-4655 hsa-mir-6886 hsa-mir-758 hsa-mir-1289-1 hsa-mir-604 hsa-mir-18b hsa-mir-548f-5 hsa-mir-3198-2 hsa-mir-6781 hsa-mir-5091 hsa-mir-1281 hsa-mir-3125 hsa-mir-4518 hsa-mir-3686 hsa-mir-941-3 hsa-mir-362 hsa-mir-3615 hsa-mir-485
hsa-mir-609 hsa-mir-1293 hsa-mir-548u hsa-mir-5096 hsa-mir-8081 hsa-mir-3692 hsa-mir-6511b-2 hsa-mir-550a-1 hsa-mir-6772 hsa-mir-6856 hsa-mir-548y hsa-mir-4709 hsa-mir-142 hsa-mir-5094 hsa-mir-5010 hsa-mir-762 hsa-mir-623 hsa-mir-616 hsa-mir-634 hsa-mir-5189 hsa-mir-6075 hsa-mir-3198-1 hsa-mir-4999 hsa-mir-4774 hsa-mir-6723
hsa-mir-6746

Transcription factor: EP300 (EP300 lysine acetyltransferase)
